Relations of Homo sapiens SDR9C7 in MSigDB transcription factor motif sets, through Pathway Commons

SDR9C7 has its expression controlled by NR6A1; SMAD4.